Organism: Homo sapiens
Source: Alliance of Genome Resources disease annotations
Evidence codes: IAGP association of genotype and phenotype; IEA electronic annotation

Associated genes (2):
- AP3D1 (adaptor related protein complex 3 subunit delta 1): implicated via orthology, IEA based on Ap3d1 (Mmu)
- AP3B1 (adaptor related protein complex 3 subunit beta 1): implicated, IAGP | implicated via orthology, IEA based on Ap3b1 (Mmu)

Disease: Hermansky-Pudlak syndrome 2
A Hermansky-Pudlak syndrome that has material basis in homozygous or compound heterozygous mutation in the gene encoding the beta-3A subunit of the AP3 complex (AP3B1) on chromosome 5q14.1.
Identifier: DOID:0060540
Synonyms: Hermansky-Pudlak syndrome with neutropenia; HPS2; Platelet defects and oculocutaneous albinism
Parent terms: is a Hermansky-Pudlak syndrome
